# positive regulation of tolerance induction to self antigen (GO:0002651)

Organism: Homo sapiens
Source: miEAA, GO Annotations indirect mature

microRNAs (109):
- hsa-let-7f-2-3p
- hsa-miR-101-3p
- hsa-miR-106a-5p
- hsa-miR-106b-5p
- hsa-miR-1185-1-3p
- hsa-miR-1185-2-3p
- hsa-miR-1200
- hsa-miR-1253
- hsa-miR-1276
- hsa-miR-130a-3p
- hsa-miR-130b-3p
- hsa-miR-142-5p
- hsa-miR-145-5p
- hsa-miR-147a
- hsa-miR-17-5p
- hsa-miR-181c-5p
- hsa-miR-1827
- hsa-miR-18a-5p
- hsa-miR-1910-3p
- hsa-miR-196a-5p
- hsa-miR-196b-5p
- hsa-miR-19a-3p
- hsa-miR-19b-3p
- hsa-miR-202-5p
- hsa-miR-204-5p
- hsa-miR-20a-5p
- hsa-miR-20b-5p
- hsa-miR-21-5p
- hsa-miR-211-5p
- hsa-miR-216a-5p
- hsa-miR-23b-5p
- hsa-miR-2682-5p
- hsa-miR-301a-3p
- hsa-miR-301b-3p
- hsa-miR-302b-3p
- hsa-miR-302d-3p
- hsa-miR-3065-5p
- hsa-miR-3200-5p
- hsa-miR-335-5p
- hsa-miR-33a-3p
- hsa-miR-34a-5p
- hsa-miR-34b-5p
- hsa-miR-34c-5p
- hsa-miR-3609
- hsa-miR-3666
- hsa-miR-370-3p
- hsa-miR-372-3p
- hsa-miR-373-3p
- hsa-miR-3978
- hsa-miR-409-3p
- hsa-miR-4295
- hsa-miR-4316
- hsa-miR-4324
- hsa-miR-4438
- hsa-miR-449a
- hsa-miR-449b-5p
- hsa-miR-449c-5p
- hsa-miR-454-3p
- hsa-miR-4649-3p
- hsa-miR-4732-5p
- hsa-miR-4796-3p
- hsa-miR-488-3p
- hsa-miR-495-3p
- hsa-miR-505-3p
- hsa-miR-515-5p
- hsa-miR-519a-3p
- hsa-miR-519b-3p
- hsa-miR-519c-3p
- hsa-miR-519d-3p
- hsa-miR-519e-5p
- hsa-miR-520a-3p
- hsa-miR-526b-3p
- hsa-miR-544b
- hsa-miR-548ah-5p
- hsa-miR-548c-3p
- hsa-miR-548u
- hsa-miR-551b-5p
- hsa-miR-5590-3p
- hsa-miR-5688
- hsa-miR-570-3p
- hsa-miR-574-5p
- hsa-miR-582-5p
- hsa-miR-590-5p
- hsa-miR-595
- hsa-miR-606
- hsa-miR-610
- hsa-miR-630
- hsa-miR-6511a-5p
- hsa-miR-655-3p
- hsa-miR-6758-3p
- hsa-miR-6758-5p
- hsa-miR-6770-5p
- hsa-miR-6777-3p
- hsa-miR-6806-5p
- hsa-miR-6808-5p
- hsa-miR-6818-5p
- hsa-miR-6832-5p
- hsa-miR-6856-5p
- hsa-miR-6867-5p
- hsa-miR-6893-5p
- hsa-miR-7151-3p
- hsa-miR-7159-5p
- hsa-miR-7161-5p
- hsa-miR-7162-3p
- hsa-miR-7849-3p
- hsa-miR-9-5p
- hsa-miR-92a-3p
- hsa-miR-93-5p
- hsa-miR-940
